GO term: mucus layer
Species: Bos taurus
Database: Gene Ontology annotations
Description: An extracellular region part that consists of a protective layer of mucus secreted by epithelial cells lining tubular organs of the body such as the colon or secreted into fluids such as saliva. Mucus is a viscous slimy secretion consisting of mucins (i.e. highly glycosylated mucin proteins) and various inorganic salts dissolved in water, with suspended epithelial cells and leukocytes.
Identifier: GO:0070701
Synonyms: mucous; mucous layer; mucus
Parent terms: is a cellular anatomical structure; part of extracellular region
Aspect: cellular component
Evidence codes: IEA electronic annotation

Genes annotated directly (3):
- ALDH1A1 (aldehyde dehydrogenase 1 family member A1): is active in, IEA
- ALDH3A1 (aldehyde dehydrogenase 3 family member A1): is active in, IEA
- ZG16 (zymogen granule protein 16): located in, IEA
